# Coffin-Siris syndrome 5

Organism: Rattus norvegicus
Source: Alliance of Genome Resources disease annotations
Evidence codes: IEA electronic annotation

A Coffin-Siris syndrome characterized by delayed psychomotor development, intellectual disability, coarse facial features, and hypoplasia of the distal phalanges, particularly the fifth digit that has material basis in heterozygous mutation in the SMARCE1 gene on chromosome 17q21.2.

Associated genes (1):
- Smarce1 (SWI/SNF related BAF chromatin remodeling complex subunit E1): implicated via orthology, IEA based on SMARCE1 (Hsa)

Identifier: DOID:0112368
Synonyms: CSS5
Parent terms: is a Coffin-Siris syndrome
